Organism: Rattus norvegicus
Source: Gene Ontology annotations
Aspect: biological process
Evidence codes: IBA biological aspect of ancestor; IDA direct assay; IEA electronic annotation; ISO sequence orthology; ISS sequence or structural similarity; NAS non-traceable author statement; TAS traceable author statement

Genes annotated directly (13):
- Ap4m1 (adaptor related protein complex 4 subunit mu 1): involved in, ISS; IBA; IEA; ISO
- Syngr2 (synaptogyrin 2): acts upstream of or within, IDA PMID:12928441
- Nup54 (nucleoporin 54): involved in, IDA PMID:8707840
- Os9 (OS9, endoplasmic reticulum lectin): involved in, IDA PMID:12093806
- Syngr1 (synaptogyrin 1): acts upstream of or within, IDA PMID:12928441
- Lamp2 (lysosome associated membrane protein 2): involved in, ISS; ISO
- Gphn (gephyrin): involved in, TAS PMID:11095995
- Hap1 (huntingtin-associated protein 1): involved in, IBA
- Trak2 (trafficking kinesin protein 2): involved in, IDA PMID:12435728; IBA
- Rassf9 (Ras association domain family member 9): involved in, NAS PMID:9837933
- Hps4 (HPS4, biogenesis of lysosomal organelles complex 3 subunit 2): involved in, IBA; IEA; ISO
- Cacng3 (calcium voltage-gated channel auxiliary subunit gamma 3): involved in, ISS; IEA; ISO
- Nlgn1 (neuroligin 1): involved in, IDA PMID:9278515

Genes annotated directly: involved in, IEA (7):
ENSRNOG00000064831, Sec61g, Sec61gl2, Sec61gl4, Sec61gl5, Tomm20, Tomm20l

Genes annotated directly: acts upstream of or within, ISO (21):
Ywhaz, Kcnq3, Foxk2, Ap3d1, Fbxo30, Pan3, Ywhab, Ywhae, Pick1, Ap3b1, Stxbp4, Erbin, Synj2bp, Rhod, Ywhag, Myo6, Rgs19, Zdhhc3, Gipc1, Mlph, Ywhaq

Genes annotated directly: involved in, ISO (4):
- Ap1s3 (adaptor related protein complex 1 subunit sigma 3)
- Gbp2 (guanylate binding protein 2)
- Pml (PML nuclear body scaffold)
- Rpl11 (ribosomal protein L11)

Genes annotated directly: involved in, IEA; ISO (5):
- Ap4b1 (adaptor related protein complex 4 subunit beta 1)
- Sorl1 (sortilin related receptor 1)
- Gbp5 (guanylate binding protein 5)
- Vps51 (VPS51 subunit of GARP complex)
- Vps52 (VPS52 subunit of GARP complex)

Further genes annotated to more specific terms (128):
Bag6 Zdhhc25 Lhcgr Nedd4 Man1a1 Chmp4b Srp14l1 Zdhhc24 Zfyve16 Srp19 Pex5 Vps37d Chm Pikfyve Zdhhc7 Myo1c Stx2 Gnptab Vps4a Aqp11 Sgta Irgm Srprb Sec61a2 Get4
Sec63 Srp14 Spcs1 Tram1 Sec61a1 Oga Vps8 Zdhhc4 ENSRNOG00000066262 Hgs Ubl4a Zfand2a Golph3 Srpra Snx16 Large1 Srp68 Arxes2 Zfand6 Ndp Spcs3 Hacl1 Spcs2 Ncf1 Zdhhc23
Smurf1 Get1 Metazoa_SRP Ncoa4 Clu Scarb2 Hspa5 Srp54a Arl6ip1 Micall1 Sqstm1 Rtp3 Srp9 Washc1 Zdhhc2 Lyset Vps37c Golph3l LOC120099767 Mon1b Zdhhc1 Arxes1 Glp1r Rtp2 Gcc2
Pex6 Golga7b Pik3r4 Sec62 Rab3ip LOC102553980 M6pr Mon1a Macf1 Tram2 Vps37b Adora1 Ankrd13c Pex19 Rabgef1 Pex16 Ssr3 Rab7a Vps41 Zdhhc15 Cwh43 Hspa8 Rabggtb Pard3 Gga3
Zdhhc18 Srp72 Cacnb1 Tram1l1 Rn7sl1 Sgtb Vps54 Zdhhc22 Golga7 Zdhhc12 Sort1 Nbr1 Naca Zfand2b Herpud1 Vps53 Rtp4 Rtp1 Yif1b Pex1 Sec61b Cacng2 Chml Igf2r Laptm5
Pex7 Edem1 Lonp2

GO term: protein targeting
The process of targeting specific proteins to particular regions of the cell, typically membrane-bounded subcellular organelles. Usually requires an organelle specific protein sequence motif.
Identifier: GO:0006605
Parent terms: is a establishment of protein localization
Child terms with annotated genes: protein targeting to membrane (79); protein targeting to vacuole (40); protein targeting to peroxisome (9); protein targeting to ER (48); protein targeting to Golgi apparatus (3)
